# nuclear DNA-directed RNA polymerase complex

Organism: Sus scrofa
Source: Gene Ontology annotations
Aspect: cellular component
Evidence codes: IEA electronic annotation

A protein complex, located in the nucleus, that possesses DNA-directed RNA polymerase activity.

Genes annotated directly (1):
- POLR2G (RNA polymerase II subunit G): part of, IEA

Further genes annotated to more specific terms (69):
- MYZAP (myocardial zonula adherens protein)
- TAF4 (TATA-box binding protein associated factor 4)
- RTF1 (RTF1 homolog, Paf1/RNA polymerase II complex component)
- TAF9 (TATA-box binding protein associated factor 9)
- POLR2E (RNA polymerase II, I and III subunit E)
- POLR2B (RNA polymerase II subunit B)
- PAF1 (PAF1 homolog, Paf1/RNA polymerase II complex component)
- A0A286ZZK3
- POLR2F (RNA polymerase II, I and III subunit F)
- CTR9 (CTR9 homolog, Paf1/RNA polymerase II complex component)
- PRIM2 (DNA primase subunit 2)
- POLR2L (RNA polymerase II, I and III subunit L)
- TAF7L (TATA-box binding protein associated factor 7 like)
- POLR2A (RNA polymerase II subunit A)
- A0A287ARI6
- POLR2K (RNA polymerase II, I and III subunit K)
- GTF2E2 (general transcription factor IIE subunit 2)
- TAF9B (TATA-box binding protein associated factor 9b)
- TAF11 (TATA-box binding protein associated factor 11)
- GTF2H1 (general transcription factor IIH subunit 1)
- GTF2A1 (general transcription factor IIA subunit 1)
- PRIM1 (DNA primase subunit 1)
- GTF2H4 (general transcription factor IIH subunit 4)
- GTF2F1 (general transcription factor IIF subunit 1)
- MNAT1 (MNAT1 component of CDK activating kinase)
- A0A287B4W4
- GTF2E1 (general transcription factor IIE subunit 1)
- LEO1 (LEO1 homolog, Paf1/RNA polymerase II complex component)
- LOC100156985 (DNA-directed RNA polymerases I, II, and III subunit RPABC5 pseudogene)
- TCEA1 (transcription elongation factor A1)
- GTF2H2C (GTF2H2 family member C)
- CDK7 (cyclin dependent kinase 7)
- TAF5L (TATA-box binding protein associated factor 5 like)
- TAF13 (TATA-box binding protein associated factor 13)
- GTF2A2 (general transcription factor IIA subunit 2)
- TWNK (twinkle mtDNA helicase)
- POLA2 (DNA polymerase alpha 2, accessory subunit)
- KAT2A (lysine acetyltransferase 2A)
- A0A8W4FLZ6
- TUFT1 (tuftelin 1)
- PEX2 (peroxisomal biogenesis factor 2)
- POLR2C (RNA polymerase II subunit C)
- A0A8W4FA63
- A0A287BPL9
- TAF6 (TATA-box binding protein associated factor 6)
- CCNH (cyclin H)
- TADA3 (transcriptional adaptor 3)
- GTF2H3 (general transcription factor IIH subunit 3)
- POLA1 (DNA polymerase alpha 1, catalytic subunit)
- CDC73 (cell division cycle 73)
- TAF7 (TATA-box binding protein associated factor 7)
- GTF2A1L (general transcription factor IIA subunit 1 like)
- GTF2B (general transcription factor IIB)
- TAF2 (TATA-box binding protein associated factor 2)
- POLR2I (RNA polymerase II subunit I)
- TAF5 (TATA-box binding protein associated factor 5)
- GTF2H5 (general transcription factor IIH subunit 5)
- POLR2J (RNA polymerase II subunit J)
- TAF3 (TATA-box binding protein associated factor 3)
- TAF6L (TATA-box binding protein associated factor 6 like)
- TAF8 (TATA-box binding protein associated factor 8)
- POLR2M (RNA polymerase II subunit M)
- ERCC3 (ERCC excision repair 3, TFIIH core complex helicase subunit)
- TAF10 (TATA-box binding protein associated factor 10)
- SLC2A12 (solute carrier family 2 member 12)
- GTF2F2 (general transcription factor IIF subunit 2)
- F1SBB9
- TAF12 (TATA-box binding protein associated factor 12)
- TAF4B (TATA-box binding protein associated factor 4b)

Identifier: GO:0055029
Parent terms: is a DNA-directed RNA polymerase complex; is a nuclear protein-containing complex; part of nucleoplasm
Child terms with annotated genes: alpha DNA polymerase:primase complex (5); RNA polymerase II, core complex (15); RNA polymerase II, holoenzyme (65)
